Set: Interleukin-2 signaling pathway
Species: Homo sapiens
Database: Enrichr library BioPlanet 2019
Set type: genes taking part in a curated pathway
Resource: https://tripod.nih.gov/bioplanet/

Genes (847):
HOXB3, APP, PIK3R1, CX3CR1, BLM, IKZF3, E2F2, BIRC3, IQGAP2, H2AC13, ELK1, DENND3, ESYT2, PER2, ERCC4, TNFSF10, TARS1, TSC22D3, RASGRP1, VAMP4, TRIM39, RNF144A, CASP1, CYB5A, RASA1,
SHC1, KLHL2, IL6, CSF2, CYP7B1, EOMES, CTSS, CTSZ, MAGEA9, GAB2, CXCR3, STAT3, IL12RB1, H2BC6, REPS2, RAB33A, FOSL2, CENPI, APOBEC3G, GBP1, SNX4, SCML2, CTSB, MAN2A1, HNRNPAB,
CXCR4, WDFY1, STK17B, LAIR2, GUCA1A, SUOX, APOBEC3B, H2BC4, SOCS4, ZNF267, TOP1, KARS1, BBC3, OXSR1, UCK2, TCOF1, TAF1, SLC35E2A, FAS, ITGAX, PLXNB2, MC2R, PPP1R16B, KLRF1, EVI2A,
SRP19, SH2D1A, ATP1B1, URB2, CAMK2N1, IL3, GALNT10, BTG1, GAD2, CD300A, E2F3, CBFB, GATA3, CLIC3, KLF11, ITPKB, NCR3, CSNK2A1, VAMP5, RGS18, INPP5F, CTSK, PIAS4, TBCD, LIMK2,
CYTH4, CCL3, GPLD1, DOCK5, MXI1, NFIL3, CR2, TLR4, GALE, CHST12, SOCS1, PIK3R2, NAMPT, STIP1, DUSP7, H2BC15, TAB2, IL5, ACTB, LARP4, BRWD1, CCR6, CIC, RGS1, ID3,
CCNG2, VEZF1, FCMR, RPS6KA3, CASP3, BNIP3L, UPP1, S1PR1, FOXO1, AOAH, DUSP11, SLCO2B1, NFAT5, PPP2R5D, PCNA, DUSP5, SIT1, PIK3CB, CRKL, RASGRP2, GYPA, ZNF614, KDR, KCNN4, TTLL1,
KLRC1, CCL5, POLR2M, TLR6, IRAG2, TXN, PSG7, KIR2DL2, SOCS2, IRS2, PSMB1, MAPK14, PAK1, MAP2K1, ITK, SAMM50, AIF1, CCL4, DAXX, PRRC2B, FLOT1, ECI1, ARHGAP45, IL21R, ADTRP,
ETS1, KCNAB1, ABLIM1, OPCML, SLAMF1, CREM, ATF5, SMC4, PTCH1, EVL, HPN, NR4A2, TAF4B, TRAP1, SLC1A5, CPA3, BOP1, GRK5, PCSK6, TRIB2, MTCL1, MNAT1, GZMB, CDR2, ITGB7,
CXCR1, RHOA, DNAJC3, CD96, PARP8, WAC, TIAL1, ARAP2, AQP3, ID2, MNT, TES, DDX21, GADD45G, CRYM, PIK3CD, PPRC1, CARD9, FGR, INPP5D, GZMK, PTPN7, BCL6, PTPN3, GNRHR,
CSF1, XBP1, STK38, RORA, TRH, VIM, MT2A, GPR137B, ALDH3A1, MICA, H2AC6, BPGM, IRS1, CCR2, CYTIP, IER3, CACNA1C, APBB2, RDH11, PDIA3, HSP90AA1, SERPINE1, SLC25A20, NDUFA12, GARS1,
CD27, ADD2, DUSP10, FRMD4B, CDC25B, CLTC, PRKCA, RGS19, ST13, CITED2, SPOCK2, TAF4, TERT, MAPK8, ADA, GRB2, DNAJB1, FMNL1, IFNA2, CTSH, EPHB6, USF2, SORL1, TRPV1, RBM3,
GALNT7, DUSP8, PITRM1, MAP2K2, JOSD1, GOT1, PTP4A1, FAM53B, CCND1, PKIG, CDK20, CD40LG, SBK1, PASK, SLC35E1, RAF1, PLPP1, DHRS7, IL9R, LEPROTL1, KIR2DL1, TIA1, BTN3A3, PRKY, RNF125,
CDIPT, MT1H, H2BC8, SLC7A7, RPS6KB1, POLR2D, ATXN7, UBC, CASK, PPBP, SELL, CD5, MAPRE2, VEGFA, MUC5B, PIAS3, IDI1, MYC, GZMM, CTSC, SRF, IL2RB, PTPN11, IL3RA, TTK,
CD55, TGFBR2, ACSL1, ZNF394, P3H4, CTNNA1, CASP9, ADAM19, NELL2, CDKN1B, NOP16, SMC5, ABCE1, GNLY, TNFRSF11B, EMP3, ACP5, DENND2D, TNFRSF4, ADRA1B, PRKX, PTPN6, ETS2, EZH2, SSBP1,
CSRP3, SLC7A5, GPC3, IFNG, BYSL, CCR8, CD69, H2BC14, MYCN, SFN, ATOSB, TAP1, CCR5, CYP2A13, LAPTM4B, GSTA2, IFITM3, CAMK4, H2BC11, MOB3A, TXK, RAB29, ADSL, ELF1, CLEC2B,
IRF4, OSM, PREX1, CSF2RB, AKT3, H1-10, STAM, IFNA8, RRAS2, RELA, CD244, FAM8A1, IL1R1, JUN, ODC1, NDST2, TRAT1, LY9, EIF1, SORBS3, FLNB, H2BC7, MFHAS1, CTSW, UCP2,
LY6E, KLF13, MAPK1, MAPKAPK2, CPA1, PKD2, TECR, GPX4, PAICS, IL24, BRD3, SLC39A8, SAMHD1, EAPP, CCR1, WARS1, MGST1, STK17A, THRAP3, STAM2, CD68, TRB, ZFP36L2, NOS1AP, MLLT3,
DUSP6, BRD8, IL16, LDHB, DNAL4, DUSP1, FUCA1, RPS6, TCF7, CASP10, PRL, RFC5, CSF2RA, YPEL1, PPP1R2, PKIA, KBTBD2, BHLHE40, FASLG, BCL2, ULK2, SLC38A1, MALL, DDX42, LPA,
AHNAK, LDLR, CEACAM8, BTN3A1, GALNT3, PIM2, PDCD2, MYO1F, NUMA1, ARHGEF18, DOK2, ZBTB7A, LCP2, STAT4, KRT13, OCRL, IL18R1, CDK17, FGF5, ICAM1, AKT1, ADAM5, ACAA2, SRD5A1, NFKB1,
PRKCE, SMAD3, CD52, CISH, YWHAB, EHD1, CTSD, SNAP25, TBC1D8, ADRA1D, IRF5, CD247, LITAF, SRC, DUSP3, SOS1, PFKFB3, E2F4, FYB1, RRBP1, LIMS1, CXCL8, IL4R, SMAD5, RGS16,
TAX1BP3, TBX5, HCFC2, TIMP2, LPIN2, MYB, NOP56, CYP1A1, CCND2, MACF1, CBL, USP15, NRAS, ADAM8, PLCL2, SFPQ, KRAS, ITPR2, PTGER2, GPR18, CDK2, ARL6IP1, SOCS3, H2AC18, PRF1,
ERF, CSNK1G2, IMMT, ASNS, NMT2, NR3C1, NVL, SQLE, TRPV6, NME1, BAG2, NOLC1, KLK2, ZFP36, RALB, VPS13A, MYOM2, PTK2B, GPR183, CLDND1, PDK4, NOS2, SLC17A7, BMF, SEC22C,
ZBED2, LSP1, PIGH, TLK1, NFATC3, FURIN, TSPYL1, ITGAM, PRSS16, ATF4, SNTB1, TNFRSF1B, FOS, PIK3C2B, TUT4, LYST, ACTN1, FYN, MT1B, CCR7, GCK, TMF1, NDUFV2, VWA5A, LAPTM5,
BTN3A2, EIF2S2, NTRK1, KIF22, PA2G4, MASP2, MAP2, RPS6KB2, RGS3, LIF, TPST2, TTN, MAPK9, LY75, PDE4DIP, B4GALT5, BTG3, MT1E, UBE2N, DPM2, PLAU, LTB, PDE4B, FUBP1, STAT5A,
CXCR5, PTPRN2, TRIM37, MTHFD2, JAK1, DUSP4, TPST1, PTPN4, CMAHP, LCORL, CTDSP2, PRKCD, ARRB2, S100A11, LCK, IL2RG, CYP51A1, PRKCB, ENPEP, YARS1, ACKR5, HRAS, GAPDH, CYP4F2, SLC7A1,
COG4, PEMT, MPHOSPH9, PTPN22, SRGN, ANG, IKBKG, TPI1, CTPS1, KLRD1, SPON1, VNN2, IFI44, NHERF1, ENPP4, MX1, SLC2A3, YES1, SACS, ELOC, MT3, TMX1, AP3M2, STARD5, ATRX,
ESYT1, TRIM21, PTGER3, MAPK3, GNPTAB, MTHFD1, MAPK11, THEMIS2, SYK, REL, TM7SF2, BCKDHB, ITGB2, RGS10, PLAUR, PPARD, IL2, HSF4, JUND, RBM38, AHR, PMS2P5, NKX2-1, RPL21, IL5RA,
CCL3L1, CDK1, ARHGDIA, ATIC, KMT2C, SSBP2, SPN, GALNT11, PLAG1, PPP2R5C, CCNE1, ZBTB11, STAT5B, TMEM243, IL10, RUFY1, DNAJC13, ANK2, ATP6AP2, PMAIP1, JCHAIN, PIM1, IL2RA, PLAC8, DOCK8,
PTPRR, FCER1G, PRMT5, PIK3R3, SEPTIN9, EPHA4, PDE3B, PSAT1, CFLAR, IL1B, TNFRSF25, IRF1, CD70, SP100, GCHFR, IRF9, NLRP1, PTPN9, MXD4, TKTL1, ZNF75D, IL12RB2, MEOX1, IL6ST, COL1A2,
KLHL21, AGO2, RERE, LYN, DUSP9, NMI, IL1RAP, H2BC5, GTF2I, MLLT10, KLF6, SLC30A1, GZMA, FKTN, ARHGEF7, GPRC5B, KLRK1, MAPKAPK3, MAPT, ARF6, MAL, CD53, DPP4, RAB27B, CTSF,
STAT1, LDB3, MAST3, CD2, CTSO, SMARCD3, HDAC4, SGK1, S100A4, IFIT1, HEMGN, SH2D2A, TNFRSF11A, WNT10A, ITGA2B, CSH1, NFIC, NRXN3, MMD, ADD3, CRIP1, STIM1, BCAP29, LTA, TXNRD1,
LMTK2, CD6, PDE7A, MLLT1, CHSY1, RIN3, ULK4, TCEAL1, TAGLN2, IL7R, XPNPEP2, GRIA2, PHLDB2, COL19A1, ZEB2, HTR3A, PDCD4, MAT2A, RBL1, PLEK, BCL2L1, INPPL1, FLT3LG, RAB31, LAT,
FOXO3, ZNF12, MDFIC, DKC1, HLTF, RNF103, SLA2, ZSWIM6, NINJ1, NKG7, CLSPN, BAG1, PIAS2, ABCB1, NFIX, IL18RAP, TNFRSF14, RNF139, TNF, CEACAM1, NRL, BLVRB, GNG10, JAK2, CUL4B,
PAX4, GLS, PIK3CA, DDAH1, JAK3, ZBTB16, IL9, TRAFD1, SPAG9, DUSP14, NLGN1, MMP16, YTHDC2, FCGBP, PPP2R2B, XCL1, P2RX5, IL13, PRSS23, OLIG2, PTPRC, PBXIP1
